microRNA set: RP11-423O2.5
Species: Homo sapiens
Database: miEAA, NPInter mature

microRNAs (5):
hsa-miR-330-3p, hsa-miR-218-1-3p, hsa-miR-5688, hsa-miR-495-3p, hsa-miR-223-3p
